Structure: adult vaginal plate opening descending neuron vpoDN
Species: Drosophila melanogaster
Database: Alliance of Genome Resources curated wild-type expression
Description: Doublesex-expressing descending neuron, specific to the adult female, with its cell body in the posterior medial protocerebrum, ventral to the pC1 cluster (Kimura et al., 2015; Sturner et al., 2025). There is one of these cells per hemisphere, it is cholinergic, and its activity stimulates vaginal plate opening (Wang et al., 2021). Its dendrites arborize in the superior lateral protocerebrum and its axons project to multiple regions of the ventral nerve cord, including the abdominal ganglion (Wang et al., 2021). It receives input from the pulse song-responsive (inhibitory) vpoINs and (excitatory) vpoENs (Wang et al., 2021), and it is activated in response to conspecific male pulse song (Deutsch et al., 2019; Wang et al., 2021). It also receives input from the pC1 cells, which convey mating status information and increase the excitability of pMN2 (Wang et al., 2021).
Identifier: FBbt:00048405
Synonyms: adult descending neuron of the posterior brain DNp37; adult doublesex pMN2 (female) neuron; doublesex-expressing posterior Medial Neuron 2; dsx-expressing posterior Medial Neuron 2; dsx-pMN2; vpoDN
Parent terms: is a descending neuron of the posterior brain; is a female-specific neuron; is a adult brain doublesex neuron; is a adult cholinergic neuron

Genes expressed here (1):
- dsx (doublesex): (adult stage, in situ reporter) PMID:33239786; (adult stage, in situ reporter) PMID:20454565
